prostate gland
Homo sapiens, Harmonizome dataset TISSUES Text-mining Tissue Protein Expression Evidence Scores

A firm partly muscular partly glandular body that is situated about the base of the mammalian male urethra and secretes an alkaline viscid fluid which is a major constituent of the ejaculatory fluid. (BRENDA Tissue and Enzyme Source Ontology, BTO_0001129)

Set type: tissue
Association: protein-tissue associations from automated text-mining of biomedical literature
Measurement: association by text-mining

Genes (1645):
KLK3, AR, ACP3, FOLH1, TMPRSS2, PTEN, KLK2, AKT1, TP53, AMACR, GAST, MSMB, GRP, PSCA, TAS1R3, SRD5A2, CASP3, ZNF135, CCND1, GSTP1, ESR1, BAX, CDH1, IGF1, GNRH1,
EGFR, CHGA, CDKN1A, GRPR, SHBG, ETV1, IGFBP3, ESR2, TNFSF10, ERBB2, BIRC5, TGFB1, HOXB13, ADRA1A, SHC4, MMP9, VDR, MTOR, BCL2L1, PARP1, BTG2, TXNL4B, STAT3, PLAU, EZH2,
PEBP1, SST, HIF1A, MMP2, DCAF6, NKX3-1, CASP8, HPN, PCNA, ANXA5, CORIN, CDK2, AKR1C3, PTGS2, SPDEF, CASP9, CDKN1B, CDK4, PDPN, JUN, FGF7, CD44, FOXA1, SRC, SLC45A3,
UGT2B15, RNASEL, STEAP1, HDAC9, TIPARP, VEGFA, CLU, PSAT1, BRCA2, IGF1R, UGT2B17, FASN, PDE5A, CCNB1, PRL, ENO2, CDKN2A, HRAS, MAP9, KRT8, BRCA1, INS, GSTA1, GSTA4, UGT2B10,
GSTA3, GSTA2, UGT2B11, XIAP, H3-3B, H3-3A, H3-7, KLK4, ODC1, IL6, BCL2, MDM2, PGR, ID1, ALPP, ALPG, ALPL, FGFR2, KRT5, RASSF1, FGF2, HSD17B6, SKP2, AKR1C2, GDF15,
ALOX15B, PTHLH, NDRG1, OR51E2, PROM1, BCR, TRPM8, HSD17B1P1, PMEPA1, SRD5A1, CD82, ADRA1D, KLK1, CD6, MET, TNS1, ST14, IGFBP2, RB1, FN1, PDZD2, CDC25C, TGFBR2, KLF6, ETV4,
TERT, CYP27B1, FGF1, DNTT, TMEFF2, CDK1, HSP90AA1, MMP7, KRT18, PAK6, SLC10A1, GLI1, NCOA2, ATM, DECR1, CDH2, SPOP, PRLR, HMGN2P46, CAV1, ELAC2, LOX, CRISP3, PRSS8, DAB2IP,
H2AX, SMUG1, CDK6, PAWR, ERBB3, WWOX, TNF, SLC35A2, ALOX12, CTRL, AKR1C1, FURIN, WDR77, HDAC1, CXCL12, PLK1, AGR2, TOP1, BIRC2, NFKBIA, CYP3A43, NCOA4, B4GALT5, TGM4, AKR1C4,
KLKB1, DHRS9, DNMT3B, PDZD4, CYP1B1, PLG, TRPV6, CYP24A1, ACO2, EAF2, TPD52, MXI1, AZGP1, EGR1, TRPC6, MUC1, MYC, CYP17A1, MAPK8, FGFR1, SHH, KRT7, DNMT1, KRAS, KLK11,
PPARG, EPCAM, ALB, SOD2, IGF2, NGF, NPS, FGF10, CALCA, FADD, NR3C1, FOS, CXCL8, GPX1, DKK3, SYP, CAT, CHEK2, PCSK6, MAPK3, MME, VIP, SLC5A5, GLIPR1, ZHX2,
STEAP2, KRT20, RPS6KB1, BIRC3, KLK6, CSN1S1, RARB, MNX1, BMI1, KLK14, DIABLO, WFDC1, ERG, CTSD, TIMP2, HSPA4, TARP, GAPDH, ITGA2, PPIG, TNK2, MIR145, HSD3B1, CASP7, ILK,
SEMG1, MAEA, ALKBH3, KLK5, FASLG, SMAD4, GADD45A, S100P, BECN1, SFN, FLT1, PTPN12, EPHA2, ANO7, SMAD3, EIF3H, FGF8, GPX4, IGFBP5, TGFB2, CREB3L4, ZEB1, TOB1, MCM7, CHEK1,
TBX1, BTG4, SERPINA5, PXN, LIF, SPP1, LZTS1, GPX5, JPT1, FKBP4, TOB2, DDIT3, SERPINB1, STS, PCSK2, BCL2L11, PTPRD, KLK10, AHR, PIM2, DAXX, ACTG1, PTPN11, LAP3, CYP1A1,
SALL4, GHRH, PTOV1, TNFRSF10B, ETV5, AURKA, ACTB, MMP14, FST, HMGN5, SRM, SELENOS, CEACAM1, STEAP4, NRAS, PCSK7, ASXL1, EIF4EBP1, NOTCH1, CDC6, CTSB, SPINK1, HSD3B2, KDR, MIR21,
RNASEH2A, HBA2, TIMP1, RAC3, ADRA1B, RAC1, CHKA, ASAH1, GLI2, MKI67, HBA1, JAK2, UGT1A10, SPINT1, FOLH1B, KLKP1, RPSA, TGFB3, OR51E1, KRT14, BMP7, RECK, PIM3, SHQ1, GSTM1,
RXFP1, TCP11, GOLM1, IGFBP1, SPHK1, CDC42, STEAP3, SUZ12, UGT1A1, UGT1A7, HLA-A, CCN1, MSR1, UGT1A3, FKBP5, SYNPO2, CD34, KLK13, RAD51, UGT1A8, UGT1A5, SPON2, UGT1A4, NUMBL, DAPK3,
UGT1A9, MAP2K4, ELK4, MIR221, GLB1, NCOA1, RELA, BMP6, HSD17B3, WWP1, NCOR1, HGF, VAV3, SMAD2, NANOG, PIM1, TSPY1, SENP1, GSTT4, GSTT1, CFLAR, CASP2, TNFRSF11B, CAMK2N1, UPRT,
LEP, AURKB, E2F3, TWIST1, PATE2, ACP2, AIFM1, PDS5B, NTS, SP1, ZFYVE9, DNAH8, SERPINA2, ANP32CP, SMO, ID4, MMP1, STK4, ERBB4, AMD1, AKAP12, B3GAT2, NGFR, FHL2, GSR,
MT1E, PRKD3, INPP4B, HBEGF, WT1, CHGB, LGALS3, ANKRD11, TSPO, MSH2, E2F1, PIK3CA, PKN2, RUNX2, MIR96, CD4, IGHV3-30, TXN, PHC2, F8, FOXO1, ALOX5, PRKN, UROD, STAT1,
TICAM2, SIRT1, ABCG2, LYVE1, BMX, SOX2, PHLPP1, GSK3B, CHD1, EFNA1, BTG3, PKN1, CSF2, DHCR24, IL24, CARD17P, HOXC6, HSD17B2, ID3, SELENOF, VEGFC, GNRHR, MIR32, SEBOX, HGFAC,
SSTR5, CDC25A, HDAC6, KLK15, TSPY3, TSPY10, MT1X, GJA1, WNT5A, FGFR3, TERF1, NAT1, CREB1, CXCR4, DNMT3A, GGN, TF, AKT2, IGFBP7, PDLIM4, DLC1, NPY, PDGFD, ANXA2, PTK6,
TLK1, CCND2, SARAF, COL18A1, PCSK1, KLF5, PTDSS1, PI16, EEF1A1, TNFRSF10D, CCNE2, CCL2, THBS1, STX1A, PNMA2, KHDRBS1, CRP, PIP, BRS3, FOXA2, SRY, PDE11A, CD24, YY1, ANXA1,
MANSC1, PART1, EDNRA, TP53INP1, NKX2-1, HYAL1, EHF, VCAN, DUSP10, TNC, TRPS1, TRIM68, STAT5A, PHB2, MAK, CKS2, CDX2, FGFR4, TNFRSF10A, CPE, APOD, ANP32A, EDNRB, ETS2, PRKDC,
AREG, MLH1, PTTG1, GNB1L, RARS1, AKT3, TXNRD1, EIF4E, MSH6, MIF, PTH, ETS1, MGAT5, PRP4K, PLK4, PPP1R17, CYP2R1, KRT34, BMP4, TRPC3, RASL11A, SLC2A1, AFP, SSTR2, CAVIN1,
F2, POMC, PTCH1, EDN1, PARM1, EIF2AK3, TIMP3, SERPINB6, CPNE3, HNF4A, PATE4, TBC1D3, TBC1D3F, MAPK9, PDCD4, BGLAP, HMOX1, KPNA2, PTPA, PMS2, WNT3A, CCNH, SDC1, CGB7, ANP32D,
CYP3A4, SMTN, KDM1A, DPRX, PSAP, RRM2B, CGB5, CXCL5, ELF3, LDLRAD4, TGM1, PGC, PKN3, ANG, NMB, PAK1, JAK1, SLC2A7, AK6, CFAP70, FOXM1, DAPK1, TRH, PLA2G1B, CARM1,
FNDC3A, SIM2, CGB3, BTC, CXCL14, CGB8, BCAR1, MGAM, MAP4K5, SPRY1, TGFBR1, ARHGEF17, SSTR1, YBX1, SCGB2A1, CLDN4, B2M, NMU, RET, HPGD, HPGDS, GOT2, AKR1B1, SVIL, TUSC3,
SSTR4, ABCB1, ACP4, IBSP, DHH, SULT2A1, DKK1, HDAC3, IKBKB, CASP10, NR2C2, GCG, MAPK14, EPB41L4B, ERAS, MARK2, STMN1, PLPP1, SOX9, MIR100, MCAM, THAP2, MIR222, GAS6, PPARA,
GSAP, CDC50A, ZNF92, NLE1, ACD, MESD, ARHGEF1, PPIA, WIF1, DACH1, TRIM29, TNS4, YBEY, SPSB3, ESRRG, PI3, HSD17B4, NUDT11, KAT5, CA9, DYRK1A, SEC62, ATG5, SLC30A1, HIC1,
IL1B, RREB1, SPAM1, ATF3, SNAI2, KNG1, CANT1, KLF10, ACSL3, CST5, DRC4, UGT2B4, SRD5A3, FLNA, IL2, CTNNB1, MMP26, MBTPS1, APAF1, ECE1, LIMK2, WEE1, PLK2, JUND, TTR,
SPRY2, ARL9, KIAA1210, SIAH3, CCDC181, PAGE4, ARL10, NR2C1, LIMK1, SLC39A2, CDC25B, SCGB1A1, TDRD1, PYCR1, NME2, ADAMTS1, MTA1, TAC1, TMF1, CMTM5, ICAM1, ZFHX3, ADM, CDK7, CXCL1,
FGD1, IGFBP6, FKBPL, PIN4, PATE1, PMS1, TFIP11, MVD, BTRC, MMP13, PHLPP2, CYP19A1, BAD, ACE, SFRP1, PIDD1, NDUFA13, CASR, NR1I2, GHRHR, F3, CD79A, HSD17B7, MT1A, SERPINE1,
GLO1, SCGB1D1, SKP1, IRS1, MIR133B, TNRC6B, WDR19, NOG, ANK1, PELP1, ADAM15, NRP1, FAM110B, CST4, INSR, CSAD, SUMO1, ATG7, GPRC6A, KLK7, MLLT1, NABP1, PAX2, HDAC2, BSG,
DBT, BBS2, SMOX, SCG5, ADAM9, CXCR2, RB1CC1, PKD1P6, CTNND1, CDKN3, SULT2B1, PRKD1, USP12, PRDX5, PDGFRB, WASHC5, ZEB2, GPX3, MPIG6B, ERCC5, SLC30A4, NDRG3, POTEF, GHRL, LCN1,
CCNG2, CXCL13, SPAG9, HPR, MIR17, MEN1, PIAS1, BNIP3, TRMT11, ELAVL1, LRRC26, E2F4, STC1, MTDH, SMARCA4, DAG1, POTEM, PSIP1, MELK, PIK3CB, MYO6, PDPK1, SERPINC1, ADCY2, CALR,
PCSK9, CCNA1, SMS, MECP2, HEY1, NCOA3, RBM3, FABP3, CXCL16, BIRC7, NUPR1, RELB, ALDH1A1, CXCR1, ANXA3, RLN2, RPS7, OR2G3, ID2, GAS1, GOT1, XRCC6, PINX1, EZR, PHB1,
GNMT, GUSB, PCOTH, TOP2A, HPSE, TLR4, CCNA2, MT2A, NUCLEOLIN, RFX6, UGT2B7, ERGIC2, PLAT, GHR, ELF5, PLEK, NME1-NME2, ALCAM, CD59, ABCC4, XRCC1, NPTXR, RALA, CYP1A2, TBC1D2,
MIB1, GNRHR2, DDX5, ANKHD1, CPA4, EVA1C, UBAP2, CTSS, QSOX1, KAT2B, TRPV5, DPYD, CFH, KLF4, TUBA1A, CTCF, DAAM2, RPTOR, LTF, ITGA6, MSMP, MUC2, RUNX3, RASGRP3, SLC6A1,
PRAC1, SREBF2, FCGR1A, SERPINA4, CYP2B6, DICER1, LEF1, EREG, S100A4, NOS3, MRE11, HDAC8, PRKY, ZMIZ2, RAD54L2, C1orf122, NRG1, GAS8-AS1, IGFL4, SLC5A8, CXCR6, SPARC, NMBR, KDM4C, PTPRK,
RPS4Y1, PPY, LDHA, HNF1B, C1orf116, SAT1, XPR1, RACK1, AXL, PTPRF, MT1M, FOXP3, FGF9, ERGIC1, EPHB2, LDLRAD1, BAG1, PRDX1, S100A2, HUS1, CCL5, EVX1, TNFAIP8, TPBG, CA2,
TAGLN, B4GALNT4, HES6, IFITM1, CD68, UPK3A, MECOM, PTPN3, NEFL, IL1A, PDGFB, H1-9P, OLFM4, INHA, PRKCE, H4C3, H4C2, H4C1, H4C6, H4C5, H4C4, H4C12, H4C11, H4C9, H4C8,
IRS2, H4C15, ARV1, H4C14, CNR1, KLHL27, GSTM2, H4C13, CAV2, CDKN2D, CD9, HIP1, H4C16, PAX8, TPM1, TYMS, RBSN, DNAJC12, HTRA2, HLA-C, PTGER4, ARHGEF26, ZNF707, CEP78, TGFA,
SEMA6C, CKB, FOXP2, RAD50, HSP90B1, ATP12A, ELOC, MAP1LC3B, MACIR, ERCC1, DDX17, APEX1, TYRO3, PATE3, CLDN3, SSTR3, CDCA2, NQO1, CDH11, CSNK2B, ERN1, CCK, AKAP6, POP7, B3GAT1,
SULT1E1, WFDC2, TM4SF1, NPM1, MTUS1, PLXNB1, LRRC59, RPS6, POU5F1B, IGKV3-20, CDH10, HLA-B, BAG3, TAOK1, RXRA, MIRLET7C, AIG1, NAB2, TGFBR3, SPSB4, LAMB3, SCGB1D2, MMP16, NFKB1, DEFB124,
LRIG1, HOXD13, RHOB, KLHL24, SPARCL1, BMP2, KIF2B, CREBBP, TSG101, PRDX4, CDS2, IL17RC, RGS17, GPER1, DIAPH3, THAP3, KCNH8, CRYZ, PTN, LSS, GSN, BTBD8, GPR139, CTSK, SOX4,
CCKBR, GADD45B, ARNT, PPP1CA, IFNA1, SELENBP1, IL32, CD151, SLC39A9, GLIPR1L2, IGFALS, CDC37, RCBTB2, BIN1, WNT11, ESRRB, ELL, PAOX, DNAJB5, GNRH2, CTLA4, ACR, CCN2, DNM2, ZNF410,
TNFRSF1A, CEACAM20, FRS2, LPXN, HMGCR, PTER, CLPTM1, LGALS8, GATA3, MUC20, FAXDC2, PRC1, GLCE, CTBP1, PPP2CA, HSPA5, ADARB1, LAS1L, CCR2, CRISPLD2, TMBIM1, LATS1, LRP6, CISD3, MDK,
XPO1, HIVEP3, NTSR1, PPP1R12A, PLA2G2A, SMARCA5, USP9Y, GPR137, PIK3R1, RICTOR, TSC2, ATP4A, TAP1, CLPTM1L, HMBS, HYOU1, MTAP, CHODL, MED25, PIAS3, ROCK1, R3HDML, FLT4, MX1, COG4,
DFFA, KDM4B, SUB1, ZBTB7A, F2R, MAP2K3, ZNF433, LYN, TH, SMARCD1, SERPINB3, CUL1, MAP4, APOLD1, CAST, VCL, PPFIA2, JAZF1, MAPT, PEBP4, TRADD, NR0B1, CENPV, TACSTD2, TP73,
TFRC, HSD17B1, ABCA1, FOXP1, TMEM45B, PTPN6, ANPEP, SRSF1, SCUBE1, HTATIP2, DIRAS3, ATR, FOXO3, LPAR1, PROM2, PKD1, RTN4R, PPP2R2A, VWF, KDM5C, BMPR2, SNED1, CD55, EWSR1, ZNF132,
AKR1A1, RAD9A, DEUP1, LIN28B-AS1, CMTM3, PRG2, WDR48, COMTD1, POMZP3, CERS2, RLN1, PCDH11Y, SFMBT2, MIR146A, HDAC4, CD63, ABCC3, ITGB4, ANGPT1, FGF6, PPP2CB, FAM133B, DAB2, WDR20, RNF11,
HSPD1, GPR68, TCF25, S100A9, CACNA1D, NOB1, MCRIP2, DPP4, NCAM1, POR, MMP3, THBD, DDX52, OBI1, PPID, SCARF2, CASP6, MMP11, CADM2, ASCL1, CLDN7, NKTR, AXIN1, FDPS, CD27,
HAS3, AGK, PDZK1IP1, STN1, EAPP, PALD1, CCND3, MAD2L1P1, WDR25, MIR203A, CD46, KDM5B, CDKN1C, PGF, MAPK7, RRM2, KDM4D, MT1G, MCM2, JAG1, SATB1, VHL, CD86, PBK, STK11,
GGT1, SRF, MCM8, UBE2C, MCF2L, ADI1, FOXF2, TTLL12, HNRNPK, TBP, ACTG2, ARSH, OSM, DIRC1, PTGS1, RBL2, PIK3IP1, DCK, FEN1, IRX4, RAD51AP1, EPHA10, RIPOR2, CAMKK2, HP,
ANXA4, ABCC1, PLA2G10, SRCAP, PKP3, COMT, RCC1, LGALS4, MFAP5, ESPL1, LUM, SARDH, RHAG, HECTD2, KLK12, CXCL6, KLLN, ZNF517, ZNF250, CSN2, MT1H, SCG2, PAM, HSPBP1, MMP15,
BID, TYMP, EPS8L3, TAOK2, ADAR, NOX1, VIPR1, GPX2, ITGB1, KCNRG, ESRRA, YWHAB, DIAPH2, CTNND2, PIN1, VIM, LPCAT1, RORA, LDHC, CAND1, CPB1, DVL2, NUP88, IL6R, LATS2,
ITGA3, CTSL, IHH, GPANK1, NF2, TMSB4Y, RRAS, NKX6-3, PROCA1, GREB1, ZNF205, RCHY1, CCR4, CALM2, CALM3, NDUFAB1, CALM1, TMSB15A, PA2G4, MMAB, TNFRSF10C, SMURF2, SOCS3, LGALS3BP, RNF20,
COPA, ATG12, ZKSCAN7, CYGB, KAT8, MIR31, WNT2, ANGPT2, IGLV2-14, S100A8, FSHR, ZNF44, CHMP2A, SIL1, XRCC3, BLTP1, CDC20, MOB3B, HEPHL1, CA4, ACTA2, MN1, HSDL1, CKMT1B, ALK,
PAK4, CCNB2, EBF3, SPINT2, ROCK1P1, HMGB1, DAND5, TFPI2, CCNC, CXCL10, LDAH, ACT, PPP2R1A, RPL13A, SLC15A3, FTH1, SMARCA2, EP300, SLC43A1, NAT2, MAD2L1, CALML6, RAD21, SUMO2, PKM,
TNFSF11, SLC16A4, ANXA7, SEMA4F, PPCS, RPS27A, PRDX3, SREBF1, POLR2E, MAP3K11, FRZB, PAM16, ADAMTS15, MBD2, CYRIB, ACLY, HERPUD1, ARRB2, AGR3, POU5F1, QRFPR, ENPP2, EPHA4, NBEAL1, SMYD3,
ATF6, TTC39A, SGK1, ADAM17, GOLPH3, AP1AR, PRM3, EBNA1BP2, SELENOI, PSMC6, FUS, CNOT6, POM121L7P, CXCR5, AKIP1, EEF1A2, FTL, IL4I1, NWD1, PSMC4, NIPSNAP3A, CSTA, KEAP1, SLC18A3, GPAT2,
PER2, NR1H4, CADM1, TLN1, CFAP53, TMEM79, LZTS2, MIR185, TMPRSS15, ZMIZ1, HOXC8, EIF5A, ZNF19, SPATA7, RAP1A, SLC30A2, HHIP, FAAH, CRISPLD1, ERCC4, TESK2, CCDC62, NEK2, KDM6A, RAC2,
MYEOV, FZD4, ALOX15, STK39, PRPF8, KMT2B, SLC16A3, ZNF252P, TCF3, KMT2A, SP8, PLAUR, DBI, FGF3, SEMG2, NAMPT, PSMC1, ENDOG, ATP5PF, LRPAP1, CKM, GP5, ENO1, ALOXE3, DAD1,
NIF3L1, RBMS1, BCCIP, GLYATL2, NR4A1, DUSP1, SIRPA, DMBT1, MUC5B, UBL3, SOBP, YIPF6, OR10J5, NEDD4, ZBTB8A, GSK3A, CDT1, PPIF, TRPM2, PRDX6, MYBL2, ADGRD1, SFRP4, KLHL5, UBE2K,
ABHD10, TET2, IARS1, ATIC, TCERG1, OR3A2, CXXC4, PIK3CG, TNRC6A, IFI16, ALDH3A1, SLPI, CSH2, MTSS1, TMED3, DAAM1, CPNE8, XAF1, ACTL7B, FHIT, SFRP2, DUT, FBLIM1, MMP8, CSNK2A2,
ADAM10, GRID2IP, LMTK2, NME1, WDFY2, STYK1, PTPN13, NOTCH4, CCAR1, AXIN2, EPHA1, CCL16, PER1, RPS4Y2, LDLR, PAG1, CHTF8, GPR78, GPD2, MT1F
